Disease: adult T-cell leukemia/lymphoma
Species: Saccharomyces cerevisiae S288C
Database: Alliance of Genome Resources disease annotations
Description: A T-cell acute leukemia that results in abnormal increase of lymphocytes, derives from T-cells, has material basis in human T-cell leukemia virus type 1 (Deltaretrovirus priTlym1), which is transmitted by sexual contact, transmitted by contaminated needles used by intravenous-drug users, and transmitted by breast feeding. The infection results in formation of skin lesions.
Identifier: DOID:0050523
Synonyms: acute T-cell leukemia lymphoma, HTLV I associated; adult T-cell leukemia; Adult T-cell leukemia/lymphoma (HTLV-1 positive); adult T-cell leukemia-lymphomas; adult T-cell leukemias; ATLL
Parent terms: is a T-cell acute lymphoblastic leukemia; is a viral infectious disease
Evidence codes: IEA electronic annotation

Associated genes (1):
- BAS1 (Bas1p): marker via orthology, IEA based on MYB (Hsa)
